Organism: Homo sapiens
Source: Harmonizome dataset PFOCR Pathway Figure Associations 2023
Set type: pathway

Genes (8):
- EGF (epidermal growth factor)
- EGFR (epidermal growth factor receptor)
- EPHA2 (EPH receptor A2)
- HGF (hepatocyte growth factor)
- MET (MET proto-oncogene, receptor tyrosine kinase)
- MTOR (mechanistic target of rapamycin kinase)
- SKI (SKI proto-oncogene)
- SON (SON DNA and RNA binding protein)

Set: PMC2902748__F1
Hsp90-dependent modulation of proangiogenic signaling pathways in cancer (Pathway Figure Optical Character Recognition, )
Study: PMC2902748
Link: https://pfocr.wikipathways.org/figures/PMC2902748__F1.html
